Organism: Homo sapiens
Source: miEAA, miRBase Family precursor

microRNAs (2):
hsa-mir-3135a, hsa-mir-3135b

microRNA set: mir-3135
